microRNA set: GO0007034 vacuolar transport
Species: Mus musculus
Database: miEAA, miRWalk GO mature

microRNAs (2):
- mmu-miR-26a-5p
- mmu-miR-30e-5p
